Organism: Schizosaccharomyces pombe
Source: PomBase single-locus phenotype annotations

Genes whose perturbation gives this phenotype (11):
- atg9 (autophagy-associated protein Atg9): atg9delta (deletion, microscopy) PMID:41917004
- atg2 (autophagy-associated protein Atg2): atg2delta (deletion, microscopy) PMID:41917004
- atg13 (autophagy-associated protein kinase regulatory subunit Atg13): atg13delta (deletion, microscopy) PMID:41917004
- lem2 (LEM domain nuclear inner membrane protein Heh1/Lem2): lem2+ (wild_type, Overexpression, microscopy) PMID:41917004
- atg1802 (phosphatidylinositol-3,5-bisphosphate binding protein Atg1802): atg1802delta (deletion, microscopy) PMID:41917004
- atg1801 (WD repeat-containing protein Atg1801): atg1801delta (deletion, microscopy) PMID:41917004
- atg14 (protein Atg14): atg14delta (deletion, microscopy) PMID:41917004
- atg5 (autophagy-associated protein Atg5): atg5delta (deletion, microscopy) PMID:41917004
- atg1 (autophagy serine/threonine protein kinase Atg1): atg1delta (deletion, microscopy) PMID:41917004
- SPOM_SPCC70.04C (uncharacterized protein): npr1delta (deletion, microscopy) PMID:41917004
- epr1 (ATPase co-chaperone protein): epr1delta (deletion, microscopy) PMID:41917004

Phenotype: FYPO:0010058
Identifier: FYPO:0010058
